Organism: Homo sapiens
Source: Human Reference Atlas ASCT+B tables
Organ: heart

Gene markers (2):
- NPR3 (natriuretic peptide receptor 3)
- PCDH7 (protocadherin 7)

Cell type: endocardial cell, heart
Located in: cardiac muscle tissue of interatrial septum
